CRZ1 (DNA-binding transcription factor CRZ1)
Saccharomyces cerevisiae, TFLink, small-scale evidence

Targets (73):
- ALD3 (aldehyde dehydrogenase (NAD(+)) ALD3): array technology/partial DNA sequence identification by hybridization,chromatin immunoprecipitation assay,tag visualisation by enzyme assay [Yeastract]; PMID 24170807, 27544903, 16880382, 18362157
- ALD4 (aldehyde dehydrogenase (NADP(+)) ALD4): chromatin immunoprecipitation assay,tag visualisation by enzyme assay [Yeastract]; PMID 24170807, 18362157, 27544903
- ALD6 (aldehyde dehydrogenase (NADP(+)) ALD6): chromatin immunoprecipitation assay,tag visualisation by enzyme assay [GTRD,Yeastract]; PMID 27544903, 27924024, 24170807, 18362157
- ARK1 (serine/threonine protein kinase ARK1): array technology,array technology/partial DNA sequence identification by hybridization,tag visualisation by fluorescence [Yeastract]; PMID 24170807, 12058033, 18818649, 16880382
- ARO9 (aromatic-amino-acid:2-oxoglutarate transaminase): Identification by mass spectrometry,array technology [Yeastract]; PMID 12058033, 23388641, 24170807
- CLN2 (cyclin CLN2): array technology,northern blot [Yeastract]; PMID 25582350, 12058033, 24170807
- CMK2 (calmodulin-dependent protein kinase CMK2): array technology,array technology/partial DNA sequence identification by hybridization,chromatin immunoprecipitation assay,tag visualisation by fluorescence [Yeastract]; PMID 23335962, 20385592, 18818649, 16880382, 27544903, 17158869 and 2 more
- COS1 (Cos1p): array technology,array technology/partial DNA sequence identification by hybridization,tag visualisation by fluorescence [Yeastract]; PMID 24170807, 12058033, 18818649, 16880382
- COS6 (Cos6p): array technology,tag visualisation by fluorescence [Yeastract]; PMID 12058033, 18818649, 24170807
- CRZ1 (DNA-binding transcription factor CRZ1): array technology,array technology/partial DNA sequence identification by hybridization,chromatin immunoprecipitation assay,tag visualisation by enzyme assay [Yeastract]; PMID 20385592, 27544903, 24170807, 9407036, 12058033, 18931682
- CSG2 (mannosylinositol phosphorylceramide synthase regulatory subunit): tag visualisation by fluorescence [Yeastract]; PMID 18818649, 24170807
- DFG5 (putative mannan endo-1,6-alpha-mannosidase): array technology,array technology/partial DNA sequence identification by hybridization,tag visualisation by fluorescence [Yeastract]; PMID 24170807, 12058033, 18818649, 16880382
- DOA1 (Doa1p): array technology,array technology/partial DNA sequence identification by hybridization,tag visualisation by fluorescence [Yeastract]; PMID 24170807, 12058033, 18818649, 16880382
- ENA1 (Na(+)/Li(+)-exporting P-type ATPase ENA1): anti tag western blot,array technology,array technology/partial DNA sequence identification by hybridization,chromatin immunoprecipitation assay,northern blot,tag visualisation by enzyme assay,tag visualisation by fluorescence [GTRD,Yeastract]; PMID 12453218, 18362157, 18818649, 16880382, 27544903, 9559673 and 6 more
- ENA2 (Na(+)-exporting P-type ATPase ENA2): array technology,array technology/partial DNA sequence identification by hybridization,tag visualisation by fluorescence [Yeastract]; PMID 24170807, 12058033, 18818649, 16880382
- ENA5 (putative Na(+)-exporting P-type ATPase ENA5): array technology,array technology/partial DNA sequence identification by hybridization,tag visualisation by fluorescence [Yeastract]; PMID 24170807, 12058033, 18818649, 16880382
- ERG26 (sterol-4-alpha-carboxylate 3-dehydrogenase (decarboxylating)): array technology/partial DNA sequence identification by hybridization,tag visualisation by fluorescence [Yeastract]; PMID 24170807, 18818649, 16880382
- FLC1 (flavin adenine dinucleotide transporter): array technology,chromatin immunoprecipitation assay,tag visualisation by fluorescence [Yeastract]; PMID 12058033, 18818649, 24170807, 27544903
- FLC2 (flavin adenine dinucleotide transporter FLC2): array technology,tag visualisation by fluorescence [Yeastract]; PMID 12058033, 18818649, 24170807
- FLO11 (Flo11p): Identification by mass spectrometry [Yeastract]; PMID 23388641, 24170807
- GAL1 (galactokinase): tag visualisation by enzyme assay [Yeastract]; PMID 24170807, 9407036
- GLO1 (lactoylglutathione lyase GLO1): enzymatic study [Yeastract]; PMID 20121702, 24170807
- GPX2 (glutathione peroxidase GPX2): array technology,array technology/partial DNA sequence identification by hybridization,electrophoretic mobility shift assay [Yeastract]; PMID 20385592, 16880382, 24170807, 15225652, 12058033
- GRX6 (glutathione-disulfide reductase GRX6): array technology,chromatin immunoprecipitation assay,northern blot,tag visualisation by fluorescence [GTRD,Yeastract]; PMID 18503006, 18818649, 27924024, 24170807, 12058033
- GRX7 (glutathione-disulfide reductase GRX7): array technology,northern blot,tag visualisation by fluorescence [Yeastract]; PMID 12058033, 18503006, 18818649, 24170807
- GSC2 (1,3-beta-glucan synthase GSC2): array technology/partial DNA sequence identification by hybridization,chromatin immunoprecipitation assay,reverse transcription pcr,tag visualisation by enzyme assay [GTRD,Yeastract]; PMID 22745270, 27544903, 27924024, 24170807, 9407036, 15299026
- GYP7 (GTPase-activating protein GYP7): array technology,array technology/partial DNA sequence identification by hybridization,tag visualisation by fluorescence [Yeastract]; PMID 24170807, 12058033, 18818649, 16880382
- HAC1 (transcription factor HAC1): array technology,chromatin immunoprecipitation assay,tag visualisation by enzyme assay [Yeastract]; PMID 24170807, 17720707, 12058033, 27544903
- HAL5 (protein kinase HAL5): array technology,array technology/partial DNA sequence identification by hybridization,chromatin immunoprecipitation assay,tag visualisation by enzyme assay [Yeastract]; PMID 16880382, 27544903, 20412803, 24170807, 12058033
- HUA1 (Hua1p): array technology,array technology/partial DNA sequence identification by hybridization,tag visualisation by fluorescence [Yeastract]; PMID 20385592, 18818649, 17158869, 24170807, 12058033
- HXT2 (hexose transporter HXT2): chromatin immunoprecipitation assay,tag visualisation by enzyme assay [GTRD,Yeastract]; PMID 27544903, 27924024, 24170807, 18362157
- ICL2 (methylisocitrate lyase ICL2): array technology,tag visualisation by fluorescence [Yeastract]; PMID 12058033, 18818649, 24170807
- KRE6 (beta-glucan synthesis-associated protein KRE6): array technology,chromatin immunoprecipitation assay,tag visualisation by fluorescence [GTRD,Yeastract]; PMID 18818649, 27544903, 27924024, 24170807, 12058033
- KTD1 (DUP240 family protein): array technology,array technology/partial DNA sequence identification by hybridization,tag visualisation by fluorescence [Yeastract]; PMID 24170807, 12058033, 18818649, 16880382
- MCK1 (serine/threonine/tyrosine protein kinase MCK1): array technology,array technology/partial DNA sequence identification by hybridization,tag visualisation by fluorescence [Yeastract]; PMID 24170807, 12058033, 18818649, 16880382
- MEP1 (ammonium permease MEP1): array technology,chromatin immunoprecipitation assay,tag visualisation by fluorescence [GTRD,Yeastract]; PMID 18818649, 27544903, 27924024, 24170807, 12058033
- MPD1 (protein disulfide isomerase MPD1): array technology/partial DNA sequence identification by hybridization,tag visualisation by fluorescence [Yeastract]; PMID 24170807, 18818649, 16880382
- NPT1 (nicotinate phosphoribosyltransferase): array technology,array technology/partial DNA sequence identification by hybridization,tag visualisation by fluorescence [Yeastract]; PMID 20385592, 18818649, 16880382, 24170807, 12058033
- NSL1 (MIND complex subunit NSL1): array technology,tag visualisation by fluorescence [Yeastract]; PMID 12058033, 18818649, 24170807
- ORM2 (sphingolipid homeostasis protein ORM2): array technology/partial DNA sequence identification by hybridization,chromatin immunoprecipitation assay,tag visualisation by fluorescence,western blot [Yeastract]; PMID 20385592, 18818649, 16880382, 27544903, 24170807, 23737533
- PAR32 (Par32p): array technology,tag visualisation by fluorescence [Yeastract]; PMID 12058033, 18818649, 24170807
- PGA3 (cytochrome-b5 reductase): array technology,tag visualisation by fluorescence [Yeastract]; PMID 12058033, 18818649, 24170807
- PHM7 (Phm7p): array technology,array technology/partial DNA sequence identification by hybridization,chromatin immunoprecipitation assay,tag visualisation by fluorescence [GTRD,Yeastract]; PMID 18818649, 16880382, 27544903, 27924024, 24170807, 12058033
- PHO89 (Pho89p): array technology,array technology/partial DNA sequence identification by hybridization,chromatin immunoprecipitation assay,northern blot,tag visualisation by enzyme assay [GTRD,Yeastract]; PMID 12453218, 20385592, 16880382, 25266663, 27544903, 27924024 and 4 more
- PLB1 (lysophospholipase): array technology/partial DNA sequence identification by hybridization,chromatin immunoprecipitation assay,reverse transcription pcr [GTRD,Yeastract]; PMID 25258318, 16880382, 27544903, 17158869, 27924024, 24170807
- PLB3 (lysophospholipase): array technology,chromatin immunoprecipitation assay,tag visualisation by fluorescence [Yeastract]; PMID 12058033, 18818649, 24170807, 27544903
- PMC1 (calcium-transporting ATPase PMC1): array technology,array technology/partial DNA sequence identification by hybridization,tag visualisation by enzyme assay,tag visualisation by fluorescence [Yeastract]; PMID 30665402, 18818649, 16880382, 24170807, 12058033, 9407036
- PMR1 (Ca(2+)/Mn(2+)-transporting P-type ATPase PMR1): array technology/partial DNA sequence identification by hybridization,chromatin immunoprecipitation assay,reverse transcription pcr,tag visualisation by enzyme assay [GTRD,Yeastract]; PMID 30665402, 22745270, 16880382, 27544903, 27924024, 24170807 and 1 more
- PNC1 (nicotinamidase): reverse transcription pcr [Yeastract]; PMID 24170807, 15299026
- PRB1 (proteinase B): array technology,array technology/partial DNA sequence identification by hybridization,tag visualisation by fluorescence [Yeastract]; PMID 20385592, 18818649, 16880382, 24170807, 12058033, 15299026
- PRM8 (pheromone-regulated DUP240 family protein PRM8): array technology,array technology/partial DNA sequence identification by hybridization,chromatin immunoprecipitation assay,tag visualisation by fluorescence [GTRD,Yeastract]; PMID 20385592, 18818649, 16880382, 27924024, 24170807, 12058033
- PUN1 (Pun1p): array technology,array technology/partial DNA sequence identification by hybridization,chromatin immunoprecipitation assay,tag visualisation by fluorescence [GTRD,Yeastract]; PMID 20385592, 18818649, 16880382, 27924024, 24170807, 12058033
- PUT1 (proline dehydrogenase): tag visualisation by fluorescence [Yeastract]; PMID 18818649, 24170807
- RCN2 (Rcn2p): array technology,array technology/partial DNA sequence identification by hybridization,chromatin immunoprecipitation assay,tag visualisation by fluorescence [GTRD,Yeastract]; PMID 20385592, 18818649, 27544903, 27924024, 24170807, 12058033 and 1 more
- RCR1 (Rcr1p): array technology,array technology/partial DNA sequence identification by hybridization,tag visualisation by fluorescence [Yeastract]; PMID 20385592, 18818649, 16880382, 24170807, 12058033
- RIM21 (Rim21p): array technology,array technology/partial DNA sequence identification by hybridization,chromatin immunoprecipitation assay,tag visualisation by fluorescence [Yeastract]; PMID 18818649, 16880382, 27544903, 17158869, 24170807, 12058033
- RVS161 (amphiphysin-like protein RVS161): array technology/partial DNA sequence identification by hybridization,tag visualisation by fluorescence [Yeastract]; PMID 20385592, 18818649, 24170807
- SAC6 (fimbrin): array technology,tag visualisation by fluorescence [Yeastract]; PMID 12058033, 18818649, 24170807
- SCW10 (putative family 17 glucosidase): array technology,tag visualisation by fluorescence [Yeastract]; PMID 12058033, 18818649, 24170807
- SOK2 (Sok2p): array technology,array technology/partial DNA sequence identification by hybridization,chromatin immunoprecipitation assay,tag visualisation by fluorescence [Yeastract]; PMID 20385592, 18818649, 27544903, 24170807, 12058033
- SPI1 (Spi1p): array technology/partial DNA sequence identification by hybridization,reverse transcription pcr [Yeastract]; PMID 24170807, 16880382, 15299026
- SUR1 (mannosylinositol phosphorylceramide synthase catalytic subunit SUR1): array technology,array technology/partial DNA sequence identification by hybridization,chromatin immunoprecipitation assay,tag visualisation by fluorescence [GTRD,Yeastract]; PMID 20385592, 18818649, 27544903, 27924024, 24170807, 12058033 and 1 more
- TIS11 (Tis11p): array technology/partial DNA sequence identification by hybridization,tag visualisation by fluorescence [Yeastract]; PMID 24170807, 18818649, 16880382
- TMA10 (Tma10p): array technology,chromatin immunoprecipitation assay,tag visualisation by fluorescence [GTRD,Yeastract]; PMID 18818649, 27544903, 27924024, 24170807, 12058033
- UIP3 (DUP240 family protein UIP3): array technology,array technology/partial DNA sequence identification by hybridization,tag visualisation by fluorescence [Yeastract]; PMID 20385592, 18818649, 16880382, 24170807, 12058033
- YBR071W (uncharacterized protein): array technology,array technology/partial DNA sequence identification by hybridization,tag visualisation by fluorescence [Yeastract]; PMID 12058033, 20385592, 18818649, 24170807
- YBR287W (uncharacterized protein): array technology,array technology/partial DNA sequence identification by hybridization,tag visualisation by fluorescence [Yeastract]; PMID 20385592, 18818649, 16880382, 24170807, 12058033, 15299026
- YHR138C (uncharacterized protein): array technology,array technology/partial DNA sequence identification by hybridization,tag visualisation by fluorescence [Yeastract]; PMID 24170807, 12058033, 18818649, 16880382
- YIP3 (Yip3p): array technology,array technology/partial DNA sequence identification by hybridization,tag visualisation by fluorescence [Yeastract]; PMID 24722431, 18818649, 16880382, 24170807, 12058033
- YLR257W (uncharacterized protein): array technology,array technology/partial DNA sequence identification by hybridization,chromatin immunoprecipitation assay,tag visualisation by fluorescence [Yeastract]; PMID 20385592, 18818649, 16880382, 27544903, 17158869, 24170807 and 1 more
- YOR385W (uncharacterized protein): array technology,array technology/partial DNA sequence identification by hybridization,tag visualisation by fluorescence [Yeastract]; PMID 20385592, 18818649, 16880382, 24170807, 12058033
- YPK1 (serine/threonine protein kinase YPK1): array technology,array technology/partial DNA sequence identification by hybridization,tag visualisation by fluorescence [Yeastract]; PMID 24170807, 12058033, 18818649, 16880382
- YPS1 (aspartyl protease): array technology,array technology/partial DNA sequence identification by hybridization,chromatin immunoprecipitation assay,tag visualisation by fluorescence [GTRD,Yeastract]; PMID 20385592, 18818649, 16880382, 27544903, 17158869, 27924024 and 2 more
